Cell type: Leukocyte, Lung, Lung Adenocarcinoma
Species: Homo sapiens
Database: CellMarker 2.0
Cell Ontology: CL:0000738
Papers: Circulating tumor cell characterization of lung cancer brain metastases in the cerebrospinal fluid through single-cell transcriptome analysis. Clinical and translational medicine 2020 (PMID 33377642)
Tissue: Lung
Condition: Lung Adenocarcinoma

Marker genes (1):
- PTPRC (protein tyrosine phosphatase receptor type C): reported as CD45; experiment (PMID 33377642)
